Jensen DISEASES
Organism: Homo sapiens
Source: Enrichr
Each entry lists genes associated with a disease.

46 XY gonadal dysgenesis: NR5A1, MAP3K1, DHH, CBX2, DMRT1, SRY, NR0B1, ZFPM2
ADULT syndrome: SLC38A2, SATB2, BRF1, TMEM238, INS, PHLDA2, PM20D1, TP63
AGAT deficiency: OAT, GAMT, HAPLN1, SLC6A8, DDX21
Abdominal aortic aneurysm: C1orf105, NPSR1-AS1, CMA1, APOE, CCL2, NCBP3, CTSS, AAAS
Ablepharon macrostomia syndrome: CPN1, FRAS1, RNU6ATAC, TWIST2, USB1, FREM2, LAX1
Achromatopsia: SLC24A2, FRMD7, TEX28P1, SLC38A8, CACNA1F, NYX
Acoustic neuroma: KRT83, DCAF1, ADGRL4, BICRA, NCMAP, RTEL1, FKBP4
Acrodysostosis: PDE4D, GNAS, PDE4B, PDE4A, PTH1R
Acrofacial dysostosis: POLR1A, WDR19, NEK1, TTC21B, IFT122, UPF3B, WDR35
Acute chest syndrome: KEL, PLA2G10, HBB, SUDS3, HBD, ASPRV1, COMMD7, CYGB
Acute disseminated encephalomyelitis: LETM2, MOG, ELP2, MBP, DNAI3, CD40LG, AQP4
Acute poststreptococcal glomerulonephritis: PRRT1, SKA1, SFMBT1, NASP, SKA2, SKA3
Acute promyelocytic leukemia: STAT5B, NPM1, NUMA1, RARA, PML
Acute stress disorder: BATF2, GABRA2, DIS3, TEN1, TBX20
Acute urate nephropathy: ZNF365, CLNK, CARMIL1, SLC2A9, SLC26A6
Adenine phosphoribosyltransferase deficiency: DPYS, XDH, HPRT1, UMPS, APRT
Adenoma: FBXW7, APC, CTNNB1, GNAS, BRAF, KRAS, MEN1, TP53
Adenomatoid tumor: WT1, CALB2, KRT5, CEACAM5, HBA1
Adjustment disorder: CCAR1, GOLPH3, LVRN, PRKCD, ANKS1A
Adrenal gland cancer: RET, VHL, GNAS, CACNA1D, ATP1A1
Adult T-cell leukemia: JPX, PLVAP, ATL2, ZNF282, HBZ
Aggressive systemic mastocytosis: PDCL2, SPO11, TNP1, GMCL1, H19
Agraphia: GRN, PNMA2, PSEN1, TARDBP, DEDD
Aicardi-Goutieres syndrome: IFIH1, RNASEH2C, RNASEH2B, TREX1, RNASEH2A, ADAR, SAMHD1
Akinetic mutism: MAMLD1, SLC22A7, PNMA2, TXNDC9, CTSF
Alcoholic cardiomyopathy: HSA-MIR-548C-3P, HSA-MIR-485-5P, HSA-MIR-548A-5P, SOAT2, TNXB, HSA-MIR-512-3P, MIR4262
Alexander disease: GLIPR2, BFSP2, HSPB2-C11orf52, HSPB3, PLEC, MAP3K13
Alopecia universalis: AR, SPTLC1, SETBP1, SPPL2C, ZNF407, PAX1, TARDBP
Alpha thalassemia: DNMT3L, SMARCA1, CBX5, LUC7L, SMARCA2, SMARCA4, KRT40
Alport syndrome: COL4A3, COL4A5, COL4A4, MYH9, KCNE5
Alstrom syndrome: RTL1, DLX3, BBS1, ALMS1, SLC4A4, SLC4A5
Amyotrophic lateral sclerosis type 8: PTPRF, GET3, FAF1, SERTAD3, MARCHF6, ACP2, YIF1A
Ancylostomiasis: EGR3, HHAT, GCLC, SLC25A46, GCLM, FAS-AS1
Anemia: UGT1A10, UGT1A6, UGT1A5, UGT1A3, UGT1A9, UGT1A8, UGT1A7
Angiokeratoma: CTSA, FUCA1, MANBA, FUCA2, PROX1, NAGA, GLA
Angiosarcoma: LEUTX, FAM133B, SRMS, SLC43A3, THOC2
Anodontia: EDA, EDARADD, ANTXR1, PAX9, AXIN2, MSX1, MMP20, EDAR
Anogenital venereal wart: CDK18, RCN2, CD4, AP3D1, LINC01191, GP5, IFNB1, GP6
Anterior ischemic optic neuropathy: EDA, BLOC1S6, OPN4, BEX1, UBL4A, PDE5A
Antisocial personality disorder: GABRA2, GABRB2, SEMA3F-AS1, TMPRSS9, LRFN2, DRD2, ANKK1, LINC00951
